GO term: negative regulation of relaxation of smooth muscle
Species: Rattus norvegicus
Database: Gene Ontology annotations
Description: Any process that stops, prevents or reduces the frequency, rate or extent of relaxation of smooth muscle.
Identifier: GO:1901081
Synonyms: down regulation of relaxation of smooth muscle; down regulation of smooth muscle relaxation; down-regulation of relaxation of smooth muscle; down-regulation of smooth muscle relaxation; downregulation of relaxation of smooth muscle; downregulation of smooth muscle relaxation
Parent terms: is a negative regulation of relaxation of muscle; is a regulation of relaxation of smooth muscle
Regulates: negatively regulates relaxation of smooth muscle
Aspect: biological process
Evidence codes: IDA direct assay; ISO sequence orthology; ISS sequence or structural similarity

Genes annotated directly (2):
- Cartpt (CART prepropeptide): involved in, IDA PMID:14507354
- Grk2 (G protein-coupled receptor kinase 2): involved in, ISS; ISO
